# arrested B cell differentiation

Organism: Mus musculus
Source: Mouse Genome Informatics, Mammalian Phenotype annotations of single-gene genotypes

inability to produce mature B cells, and accumulation of B cell precursors

Genes whose perturbation gives this phenotype (47):
- Atp11c (ATPase, class VI, type 11C): Atp11c<m1Btlr>/Y PMID:21423172
- Blnk (B cell linker): Blnk<tm1Pjln>/Blnk<tm1Pjln> PMID:10591180; Blnk<tm1Dkit>/Blnk<tm1Dkit> PMID:16481047; Blnk<tm1Achn>/Blnk<tm1Achn> PMID:10583957; 2 more
- Cd22 (CD22 antigen): Cd22<m1Anu>/Cd22<m1Anu>
- Cd74 (CD74 antigen (invariant polypeptide of major histocompatibility complex, class II antigen-associated)): Cd74<tm1Eae>/Cd74<tm1Eae> PMID:11067886
- Cd79b (CD79B antigen): Cd79b<tm2.1Mnz>/Cd79b<tm2.1Mnz> PMID:11136817; Cd79b<m1Ghost>/Cd79b<m1Ghost> PMID:19727123; Cd79b<tm1Mnz>/Cd79b<tm1Mnz> PMID:12165571
- Dclre1c (DNA cross-link repair 1C): Dclre1c<tm1Fwa>/Dclre1c<tm1Fwa> PMID:12504013; Dclre1c<tm1.1Fwa>/Dclre1c<tm1.1Fwa> PMID:12504013; Dclre1c<tm2Mcow>/Dclre1c<tm2Mcow> PMID:15699179; 2 more
- Dock10 (dedicator of cytokinesis 10): Dock10<tm1a(EUCOMM)Hmgu>/Dock10<tm1a(EUCOMM)Hmgu> PMID:27502165
- Ebf1 (early B cell factor 1): Ebf1<tm1Rug>/Ebf1<tm1Rug> PMID:7542362
- Flt3 (FMS-like tyrosine kinase 3): Flt3<tm1.1Dosm>/Flt3<+> PMID:24255108
- Fnip1 (folliculin interacting protein 1): Fnip1<LPAB.1>/Fnip1<LPAB.1> PMID:22608497; Fnip1<Gt(RRM154)Byg>/Fnip1<Gt(RRM154)Byg> PMID:22709692; Fnip1<tm1.2Baba>/Fnip1<tm1.2Baba> PMID:22709692
- Foxp1 (forkhead box P1): Foxp1<tm1Rao>/Foxp1<tm1Rao> PMID:16819554
- Gon4l (gon-4 like): Gon4l<justy>/Gon4l<justy> PMID:20530203
- Gt(ROSA)26Sor (gene trap ROSA 26, Philippe Soriano): Gt(ROSA)26Sor<tm2.1(Mirn150)Rsky>/Gt(ROSA)26Sor<tm2.1(Mirn150)Rsky> PMID:17923094
- Igh (immunoglobulin heavy chain complex): Igh<tm5Cgn>/Igh<tm5Cgn> PMID:14758357; Igh<deltaD>/Igh<deltaD> PMID:15699070; Igh<tm1Cog>/Igh<tm1Cog> PMID:12471120
- Igh-J (immunoglobulin heavy chain, joining region): Igh-J<tm1Cgn>/Igh-J<tm1Cgn> PMID:8513499; Igh-J<tm1Jkbv>/Igh-J<tm1Jkbv> PMID:9687526; Igh-J<tm1.1Lave>/Igh-J<tm1.1Lave> PMID:21908739; 1 more
- Ighm (immunoglobulin heavy constant mu): Ighm<tm1Cgn>/Ighm<tm1Cgn> PMID:1545868; Ighm<tm1Cgn>/Ighm<tm1Cgn> PMID:11035071; Ighm<tm1Cgn>/Ighm<tm1Cgn> PMID:15475246; 2 more
- Ikzf1 (IKAROS family zinc finger 1): Ikzf1<plstc>/Ikzf1<plstc> PMID:12871645
- Il2rg (interleukin 2 receptor, gamma chain): Il2rg<tm1Sug>/Y PMID:8562967
- Il7 (interleukin 7): Il7<tm1Dnax>/Il7<tm1Dnax> PMID:7699333; Il7<tm1.1Mysl>/Il7<tm1.1Mysl> PMID:23657000
- Il7r (interleukin 7 receptor): Il7r<tm1Imx>/Il7r<tm1Imx> PMID:7964471
- Irf4 (interferon regulatory factor 4): Irf4<tm1Mak>/Irf4<tm1Mak> PMID:8999800
- Jak1 (Janus kinase 1): Jak1<tm1Rds>/Jak1<tm1Rds> PMID:9590172
- Jak3 (Janus kinase 3): Jak3<tm1Ljb>/Jak3<tm1Ljb> PMID:7481767; Jak3<tm1Flv>/Jak3<tm1Flv> PMID:8887051; Jak3<wil>/Jak3<wil>
- Kit (Kit proto-oncogene receptor tyrosine kinase): Kit<tm3Ber>/Kit<tm3Ber> PMID:15067126
- Lig4 (ligase IV, DNA, ATP-dependent): Lig4<tm1Fwa>/Lig4<tm1Fwa> PMID:10911993
- Lyl1 (lymphoblastomic leukemia 1): Lyl1<tm1Fsky>/Lyl1<tm1Fsky> PMID:16514064
- Map3k14 (mitogen-activated protein kinase kinase kinase 14): Map3k14<m1Btlr>/Map3k14<m1Btlr>; Map3k14<m1Btlr>/Map3k14<m1Btlr> PMID:22761313
- Myb (Myb proto-oncogene, transcription factor): Myb<M303V>/Myb<M303V> PMID:15691758; Myb<tm1.1Cgn>/Myb<+> PMID:17923094
- Pax5 (paired box 5): Pax5<tm1Mbu>/Pax5<tm1Mbu> PMID:8790871; Pax5<tm1Mbu>/Pax5<tm1Mbu> PMID:11420047; Pax5<tm3.1Mbu>/Pax5<tm3.1Mbu> PMID:11420047; 1 more
- Pik3ap1 (phosphoinositide-3-kinase adaptor protein 1): Pik3ap1<m1Btlr>/Pik3ap1<m1Btlr> PMID:22761313
- Pik3r1 (phosphoinositide-3-kinase regulatory subunit 1): Pik3r1<tm1Dfr>/Pik3r1<tm1Dfr> PMID:9888855
- Plcg2 (phospholipase C, gamma 2): Plcg2<tm1Jni>/Plcg2<tm1Jni> PMID:12928432
- Pole4 (polymerase (DNA-directed), epsilon 4 (p12 subunit)): Pole4<tm1(KOMP)Vlcg>/Pole4<tm1(KOMP)Vlcg> PMID:29754823
- Pou2af1 (POU domain, class 2, associating factor 1): Pou2af1<tm1Rgr>/Pou2af1<tm1Rgr> PMID:16713566
- Pou2f2 (POU domain, class 2, transcription factor 2): Pou2f2<tm1Bal>/Pou2f2<tm1Bal> PMID:14978099; Pou2f2<tm1Lmc>/Pou2f2<tm1Lmc> PMID:14978099
- Prkdc (protein kinase, DNA activated, catalytic polypeptide): Prkdc<tm1Fwa>/Prkdc<tm1Fwa> PMID:9768756; Prkdc<tm1Gcl>/Prkdc<tm1Gcl> PMID:9990036; Prkdc<tm1Get>/Prkdc<tm1Get> PMID:9768755; 1 more
- Rag1 (recombination activating 1): Rag1<tm1Jsek>/Rag1<tm1Jsek> PMID:19126872; Rag1<tm1.1Sadu>/Rag1<tm1.1Sadu> PMID:19812384; Rag1<em3Mvw>/Rag1<em3Mvw> PMID:36037073; 1 more
- Rag2 (recombination activating gene 2): Rag2<tm1Fwa>/Rag2<tm1Fwa> PMID:1547487; Rag2<tm1.1Cgn>/Rag2<tm1.1Cgn> PMID:11602643; Rag2<tm1Tgi>/Rag2<tm1Tgi> PMID:12618483; 3 more
- Spi1 (Spi-1 proto-oncogene): Spi1<tm1.3Dgt>/Spi1<tm1.3Dgt> PMID:16311598; Spi1<tm1Rpd>/Spi1<tm1Rpd> PMID:17588474
- Sppl2a (signal peptide peptidase like 2A): Sppl2a<tm1Basc>/Sppl2a<tm1Basc> PMID:23267015
- Syk (spleen tyrosine kinase): Syk<tm1Tyb>/Syk<tm1Tyb> PMID:7477352; Syk<tm1.1Tara>/Syk<tm1.1Tara> PMID:12563261; Syk<tm2.1(ZAP70)Fkfr>/Syk<tm2.1(ZAP70)Fkfr> PMID:22728826
- Tcf3 (transcription factor 3): Tcf3<tm4.1Cmu>/Tcf3<tm4.1Cmu> PMID:19752184; Tcf3<tm6(Esr1*)Zhu>/Tcf3<tm6(Esr1*)Zhu> PMID:19822014
- Tnfrsf13c (tumor necrosis factor receptor superfamily, member 13c): Tnfrsf13c<tm1Mass>/Tnfrsf13c<tm1Mass> PMID:15294936
- Tnfsf13b (tumor necrosis factor (ligand) superfamily, member 13b): Tnfsf13b<tm1Msc>/Tnfsf13b<tm1Msc> PMID:11509691
- Vpreb1a (V-set pre-B cell surrogate light chain 1A): Vpreb1a<tm1Ilm>/Vpreb1a<tm1Ilm> PMID:10221657
- Xrcc5 (X-ray repair complementing 5): Xrcc5<tm1Dbr>/Xrcc5<tm1Dbr> PMID:8756720
- Xrcc6 (X-ray repair cross complementing 6): Xrcc6<tm1Fwa>/Xrcc6<tm1Fwa> PMID:9390689

Identifier: MP:0001802
Synonyms: arrested B cell development; arrested B lymphocyte development; arrested B-cell development; failed B cell maturation; failed B lymphocyte maturation; failed B-cell maturation
Parent terms: is a abnormal B cell differentiation
